Organism: Macaca mulatta
Source: Gene Ontology annotations
Aspect: biological process
Evidence codes: IEA electronic annotation

Genes annotated directly (3):
- ITGB6 (integrin subunit beta 6): involved in, IEA
- LTBP1: involved in, IEA
- ITGAV (integrin subunit alpha V): involved in, IEA

Further genes annotated to more specific terms (2):
FOSL2, JUN

GO term: transforming growth factor beta production
The appearance of any member of the transforming growth factor-beta family of cytokines due to biosynthesis or secretion following a cellular stimulus, resulting in an increase in its intracellular or extracellular levels. Transforming growth factor-beta family members include TGF-B1, TGF-B2, and TGF-B3.
Identifier: GO:0071604
Synonyms: TGF-B production; TGF-beta production; TGFb production; TGFbeta production; transforming growth factor-beta production
Parent terms: is a cytokine production
Child terms with annotated genes: transforming growth factor beta1 production (2)
